positive regulation of nitric oxide biosynthetic process
Sus scrofa, Gene Ontology annotations

Any process that activates or increases the frequency, rate or extent of the chemical reactions and pathways resulting in the formation of nitric oxide.

Identifier: GO:0045429
Synonyms: positive regulation of nitric oxide anabolism; positive regulation of nitric oxide biosynthesis; positive regulation of nitric oxide formation; positive regulation of nitric oxide synthesis; up regulation of nitric oxide biosynthetic process; up-regulation of nitric oxide biosynthetic process
Parent terms: is a positive regulation of biosynthetic process; is a regulation of nitric oxide biosynthetic process
Regulates: positively regulates nitric oxide biosynthetic process
Aspect: biological process
Evidence codes: IBA biological aspect of ancestor; IEA electronic annotation; ISS sequence or structural similarity

Genes annotated directly (3):
- ESR1 (estrogen receptor 1): involved in, ISS
- HSP90AA1 (heat shock protein 90 alpha family class A member 1): involved in, ISS
- DDAH1 (dimethylarginine dimethylaminohydrolase 1): involved in, IBA; IEA

Genes annotated directly: involved in, IEA (10):
- AGXT2 (alanine--glyoxylate aminotransferase 2)
- APOE (apolipoprotein E)
- ASL (argininosuccinate lyase)
- ASS1 (argininosuccinate synthase 1)
- CLEC7A (C-type lectin domain containing 7A)
- CLU (clusterin)
- IFNG (interferon gamma)
- PKD2 (polycystin 2, transient receptor potential cation channel)
- TLR6 (toll like receptor 6)
- TNF (tumor necrosis factor)
